Organism: Rattus norvegicus
Source: Gene Ontology annotations
Aspect: cellular component
Evidence codes: EXP inferred from experiment; IBA biological aspect of ancestor; IDA direct assay; IEA electronic annotation; ISO sequence orthology; ISS sequence or structural similarity; NAS non-traceable author statement; TAS traceable author statement

Genes annotated directly (81):
- Creb1 (cAMP responsive element binding protein 1): located in, IDA PMID:16207717
- Foxo3 (forkhead box O3): colocalizes with, IBA; IEA | located in, ISO
- Pmpca: is active in, ISO | located in, TAS PMID:2236012; IEA
- Flad1 (flavin adenine dinucleotide synthetase 1): is active in, IEA; ISO | located in, IDA PMID:23946482; IEA
- Pdha1 (pyruvate dehydrogenase E1 subunit alpha 1): is active in, IBA | located in, IDA PMID:19341700; IEA; ISO
- Gls2 (glutaminase 2): located in, TAS PMID:9164856; IEA
- Hspa1l (heat shock protein family A (Hsp70) member 1 like): located in, IDA PMID:17376863
- Mipep: is active in, IBA | located in, IDA PMID:1322290; IEA
- Kyat1 (kynurenine aminotransferase 1): located in, EXP PMID:7796908; IEA
- Ccnb1 (cyclin B1): colocalizes with, IBA; IEA | located in, ISO
- Fpgs (folylpolyglutamate synthase): is active in, ISO | located in, ISO
- Aldh2 (aldehyde dehydrogenase 2 family member): is active in, ISO | located in, IDA PMID:29491208
- Prdx1 (peroxiredoxin 1): located in, IDA PMID:14623930
- Acadl (acyl-CoA dehydrogenase, long chain): located in, IDA PMID:3813556; IEA
- Dtymk (deoxythymidylate kinase): located in, IDA PMID:220041
- Tst (thiosulfate sulfurtransferase): located in, TAS; IEA
- Gstk1 (glutathione S-transferase kappa 1): located in, IDA PMID:14561759; IDA PMID:1883325; IEA
- Oat (ornithine aminotransferase): is active in, IEA; ISO | located in, ISS; IEA; ISO
- Ak3 (adenylate kinase 3): is active in, IBA | located in, IDA PMID:9504419; ISS; IEA; ISO
- Hspa9 (heat shock protein family A (Hsp70) member 9): is active in, IEA; ISO | located in, IDA PMID:17178908; IEA; ISO
- Tfam: located in, IDA PMID:23275553; TAS; IEA; ISO
- Shmt2 (serine hydroxymethyltransferase 2): is active in, ISO | located in, IDA PMID:4107181; ISO
- Nrdc (nardilysin convertase): is active in, IBA; ISO
- Bckdha (branched chain keto acid dehydrogenase E1 subunit alpha): is active in, ISS; ISO | located in, ISS; IEA
- Cdk1 (cyclin-dependent kinase 1): colocalizes with, IEA | located in, ISO
- Mthfd2l (methylenetetrahydrofolate dehydrogenase (NADP+ dependent) 2-like): located in, IDA PMID:21163947; IEA
- Hspe1 (heat shock protein family E (Hsp10) member 1): is active in, IBA | located in, IDA PMID:7904573; ISS; IEA
- C1qbp (complement C1q binding protein): is active in, IBA | located in, IEA; ISS; ISO | part of, IEA
- Nln (neurolysin): is active in, IBA; ISO
- Nags (N-acetylglutamate synthase): is active in, IBA | located in, IEA
- Gstz1 (glutathione S-transferase zeta 1): is active in, IDA PMID:20884751
- Pdha2 (pyruvate dehydrogenase E1 subunit alpha 2): is active in, IBA | located in, ISS; IEA
- Sardh (sarcosine dehydrogenase): is active in, IBA | located in, IDA PMID:9839943; IEA
- Tmlhe (trimethyllysine hydroxylase, epsilon): is active in, IDA PMID:11431483; ISO | located in, IEA
- Glrx2 (glutaredoxin 2): located in, IDA PMID:17845131
- Acsm5 (acyl-CoA synthetase medium-chain family member 5): is active in, IBA | located in, ISS; IEA
- Ptcd1 (pentatricopeptide repeat domain 1): is active in, IBA; IEA | located in, IDA PMID:19651879; IEA
- Agxt2 (alanine-glyoxylate aminotransferase 2): located in, TAS
- Lonp1: is active in, IBA; ISO | located in, IDA PMID:15560797; IEA; ISO
- Acss3 (acyl-CoA synthetase short-chain family member 3): is active in, IBA | located in, IDA PMID:28003429; IEA; ISO
- Got2 (glutamic-oxaloacetic transaminase 2): is active in, ISO | located in, TAS; IEA
- Fdps (farnesyl diphosphate synthase): is active in, IBA | located in, IDA PMID:8119922; ISO
- Timm44: located in, EXP PMID:9538267; IEA; ISO
- Capn10 (calpain 10): located in, IDA PMID:16790502
- Glud1 (glutamate dehydrogenase 1): is active in, ISO | located in, ISO
- Mdh2 (malate dehydrogenase 2): is active in, IEA; ISO | located in, EXP PMID:24098488; IDA PMID:6409145; IEA
- Angel2 (angel homolog 2): is active in, IBA; IEA; ISO
- Mettl15: is active in, IBA; IEA; ISO | located in, IEA; ISO
- Snca (synuclein alpha): located in, IDA PMID:19429081
- Rida (reactive intermediate imine deaminase A): located in, IDA PMID:11003673
- Bckdhb (branched chain keto acid dehydrogenase E1 subunit beta): is active in, ISS; ISO | located in, ISS; IEA
- Ppif (peptidylprolyl isomerase F): is active in, IDA PMID:20884751 | located in, IDA PMID:1599421; EXP PMID:19228691; EXP PMID:8567677; IEA
- Alkbh7 (Alkbh7 RNA demethylase): located in, IEA; ISO | part of, IEA
- Myg1 (MYG1 exonuclease): is active in, IEA; ISO | located in, ISS; IEA; ISO
- Brca1 (BRCA1, DNA repair associated): located in, IDA PMID:15591126
- Aadat (aminoadipate aminotransferase): is active in, IDA PMID:1111529
- Ivd (isovaleryl-CoA dehydrogenase): is active in, IEA; ISO | located in, IDA PMID:2777793; IDA PMID:3813556; IDA PMID:6401713; IEA
- Agxt (alanine--glyoxylate aminotransferase): located in, IDA PMID:14561759; EXP PMID:6725236; IEA
- Dlat (dihydrolipoamide S-acetyltransferase): located in, IDA PMID:3571977; IEA
- Sirt3 (sirtuin 3): located in, ISO | part of, IEA
- Hax1 (HCLS1 associated protein X-1): located in, EXP PMID:19913549; IEA; ISO
- Dlst (dihydrolipoamide S-succinyltransferase): is active in, ISO | located in, ISS; IEA
- Dusp21 (dual specificity phosphatase 21): located in, IDA PMID:18385140
- Dld (dihydrolipoamide dehydrogenase): is active in, ISO | located in, ISS; IEA
- Acads (acyl-CoA dehydrogenase short chain): located in, IDA PMID:3813556; ISS; IEA
- Abat (4-aminobutyrate aminotransferase): is active in, IEA; ISO | located in, IDA PMID:3132542; IEA
- Mlycd (malonyl-CoA decarboxylase): is active in, IBA | located in, IDA PMID:16298369; IEA; ISO
- Msra (methionine sulfoxide reductase A): located in, IDA PMID:12693988; IEA; ISO
- Clpx: is active in, IBA | located in, ISS; ISO
- Acaa2 (acetyl-CoA acyltransferase 2): located in, IDA PMID:16476568; NAS PMID:3038520
- Acadm (acyl-CoA dehydrogenase medium chain): located in, IDA PMID:3813556; IEA; ISO
- Fdx1 (ferredoxin 1): located in, IDA PMID:2170421; IEA
- Gls (glutaminase): is active in, ISO | located in, EXP PMID:1991024; EXP PMID:7836378; IEA
- Ptpn1 (protein tyrosine phosphatase, non-receptor type 1): part of, IDA PMID:18583343
- Acot2 (acyl-CoA thioesterase 2): located in, EXP PMID:7744868; IEA; ISO
- Hmgcs2 (3-hydroxy-3-methylglutaryl-CoA synthase 2): located in, IDA PMID:17971398
- Pde2a (phosphodiesterase 2A): is active in, IBA | located in, EXP PMID:21724846; IDA PMID:24012591; IEA; ISO
- ENSRNOG00000065699: is active in, IBA | located in, IEA
- Acat1 (acetyl-CoA acetyltransferase 1): is active in, IEA; ISO | located in, IDA PMID:11988101; IEA
- Nudt1 (nudix hydrolase 1): located in, ISS; ISO
- Hspd1l1 (heat shock protein family D (Hsp60) member 1 like 1): is active in, IBA | located in, IEA

Genes annotated directly: located in, IEA (28):
- Alas2 (5'-aminolevulinate synthase 2)
- Pgk1l1 (phosphoglycerate kinase 1 like 1)
- Gga2 (golgi associated, gamma adaptin ear containing, ARF binding protein 2)
- Mtif2
- Gfm2
- Tars2
- Pdk3 (pyruvate dehydrogenase kinase 3)
- Rps3l1 (ribosomal protein S3 like 1)
- Gfm1
- Pdk2 (pyruvate dehydrogenase kinase 2)
- Sars2
- Pdk4 (pyruvate dehydrogenase kinase 4)
- Lars2
- Fars2
- Pdpr (pyruvate dehydrogenase phosphatase regulatory subunit)
- Guf1 (GTP binding elongation factor GUF1)
- Nars2
- Bckdk (branched chain ketoacid dehydrogenase kinase)
- Acadsb (acyl-CoA dehydrogenase, short/branched chain)
- Prodh1 (proline dehydrogenase 1)
- Nubpl
- Iars2
- Echdc2 (enoyl CoA hydratase domain containing 2)
- Eci1 (enoyl-CoA delta isomerase 1)
- Pdhx (pyruvate dehydrogenase complex, component X)
- Bcl2l1 (Bcl2-like 1)
- Ears2l1 (glutamyl-tRNA synthetase 2-like 1)
- Mcat (malonyl-CoA-acyl carrier protein transacylase)

Genes annotated directly: located in, IEA; ISO (37):
Acot13, Mrpl12, Grpel2, Top3a, Clpp, Wars2, Nme4, Hsd17b8, Poldip2, Coq5, Sod2, Pdk1, Acot11, Dglucy, Mrpl44, Ccar2, Pusl1, Sdhaf2, Yars2, Grpel1, Mars2, Abhd11, Mtres1, Adprs, Dap3,
Dnaja3, Sirt4, Polrmt, Coasy, Them5, Grsf1, Rpusd3, Mmut, Pptc7, Polg2, Mettl17, Neurl4

Genes annotated directly: located in, ISS; IEA; ISO (32):
Ywhag Dars2 Ndufa10 Gtpbp8 Ndufa10l1 Bloc1s1 Rexo2 Pde12 Tyms Star Otc Hagh Pcca Mrps15 Ttc5 Nme6 Casq1 Ngb Pyroxd2 Trap1 Ogdhl Pgk1 Cbr4 Lrrk2 Etfa
Tp53 Maip1 Etfb Tefm Tufm Ndufa9 Pccb

Genes annotated directly: is active in, IBA | located in, ISS; IEA; ISO (9):
Spata18, Acsm3, Sirt5, Lactb2, Eral1, Ak4, Tbrg4, Etfbkmt, Uqcc2

Genes annotated directly: is active in, ISO | located in, IEA (15):
Aass, Acad8, Adhfe1, Aldh1b1, Aldh4a1, Auh, Mthfd1l, Nadk2, Nipsnap1, Nipsnap2, Pdss1, Pycr1, Pycr2, Rtn4ip1, Suclg2

Genes annotated directly: is active in, IEA; ISO | located in, IEA (9):
- Alas1 (5'-aminolevulinate synthase 1)
- Dbt (dihydrolipoamide branched chain transacylase E2)
- Dhtkd1 (dehydrogenase E1 and transketolase domain containing 1)
- Gcdh (glutaryl-CoA dehydrogenase)
- Gtpbp10 (GTP binding protein 10)
- Mthfd2 (methylenetetrahydrofolate dehydrogenase (NADP+ dependent) 2, methenyltetrahydrofolate cyclohydrolase)
- Nmnat3 (nicotinamide nucleotide adenylyltransferase 3)
- Prorp (protein only RNase P catalytic subunit)
- Sucla2 (succinate-CoA ligase ADP-forming subunit beta)

Genes annotated directly: located in, ISS; IEA (8):
Bdh1 Hadh Hmgcl Pars2 Pdhb Sdhaf1 Sdhaf3 Tsfm

Genes annotated directly: located in, ISO (37):
Acot7, Acot9, Acsm1, Atg4d, Atxn3, C9h2orf69, Cbr2, Chpf, Ddx28, Dhx30, Ethe1, Gtpbp6, Hibch, Lrpprc, Malsu1, Mcm8, Mettl4, Mief1, Mterf3, Mthfs, Ndufaf8, Nfs1, Ngrn, Nsun3, Pabpc5,
Pam16, Parg, Park7, Pin4, Polg, Primpol, Ptcd3, Rab11fip3, Rad51, Rcc1l, Rps3, Styxl1

Genes annotated directly: is active in, ISO (18):
- Aco2 (aconitase 2)
- Aldh5a1 (aldehyde dehydrogenase 5 family, member A1)
- Aldh7a1 (aldehyde dehydrogenase 7 family, member A1)
- Bcat2 (branched chain amino acid transaminase 2)
- Cdk5rap1
- Cpt2 (carnitine palmitoyltransferase 2)
- Elac2 (elaC ribonuclease Z 2)
- Fech (ferrochelatase)
- Gpt2 (glutamic--pyruvic transaminase 2)
- Hsd17b10 (hydroxysteroid (17-beta) dehydrogenase 10)
- Idh3a (isocitrate dehydrogenase (NAD(+)) 3 catalytic subunit alpha)
- Mettl8 (methyltransferase 8, tRNA N3-cytidine)
- Nampt (nicotinamide phosphoribosyltransferase)
- Nat8l (N-acetyltransferase 8-like)
- Pdss2 (decaprenyl diphosphate synthase subunit 2)
- Sdha (succinate dehydrogenase complex flavoprotein subunit A)
- Slirp (SRA stem-loop interacting RNA binding protein)
- Suclg1 (succinate-CoA ligase GDP/ADP-forming subunit alpha)

Genes annotated directly: is active in, ISO | located in, ISS; IEA; ISO (6):
Mccc1, Pc, Pmpcb, Ppm1k, Rpusd4, Supv3l1

Genes annotated directly: is active in, IEA; ISO (16):
Coq3, Rbfa, Fh, Sdhc, Mrm3, Gadd45gip1, Trmt10c, Cox10, Pck2, Ogdh, Sdhd, Hibadh, Mrm2, Hint2, Sdhb, Me3

Genes annotated directly: is active in, IBA (13):
- Acsm2 (acyl-CoA synthetase medium-chain family member 2)
- Acsm4 (acyl-CoA synthetase medium-chain family member 4)
- Angel1 (angel homolog 1)
- Bola3 (bolA family member 3)
- Dmgdh (dimethylglycine dehydrogenase)
- Fastkd1 (FAST kinase domains 1)
- Fastkd3 (FAST kinase domains 3)
- Hspd1l2 (heat shock protein family D (Hsp60) member 1 like 2)
- Iba57 (iron-sulfur cluster assembly factor IBA57)
- Iscu (iron-sulfur cluster assembly enzyme)
- Mterf1
- Mterf2
- Tfb1m

Genes annotated directly: is active in, ISO | located in, IEA; ISO (5):
- Acss1 (acyl-CoA synthetase short-chain family member 1)
- Pnpt1 (polyribonucleotide nucleotidyltransferase 1)
- Mrm1
- Mtg2
- Mtg1

Genes annotated directly: is active in, IBA | located in, IEA; ISO (7):
Tfb2m Glrx5 Lyrm7 Pitrm1 Trmt5 Exd2 Nsun4

Genes annotated directly: is active in, IBA; ISO | located in, ISS; IEA; ISO (4):
- Cs (citrate synthase)
- Fastkd2 (FAST kinase domains 2)
- Hspd1 (heat shock protein family D (Hsp60) member 1)
- Trub2 (TruB pseudouridine synthase family member 2)

Genes annotated directly: is active in, IEA; ISO | located in, IEA; ISO (5):
- Mccc2 (methylcrotonyl-CoA carboxylase subunit 2)
- Me2 (malic enzyme 2)
- Mocs1 (molybdenum cofactor synthesis 1)
- Echs1 (enoyl-CoA hydratase, short chain 1)
- Aldh18a1 (aldehyde dehydrogenase 18 family, member A1)

Further genes annotated to more specific terms (92):
Mrpl20 Mrpl55 Lrrc59 Mrps22 Top1mt Mrpl14 Mrpl46 Mrpl49 Mrps18b Mrps31 Mrps16 Mrps5 Mrpl36 Mrps18a Mtnap1 Mrpl41l1 Mrpl35 Mrpl47 Vdac1 Mrpl4 Mrpl48 Mrpl10 Uqcrc1 Mrps14 Mrpl34
Mrpl28 Pif1 Mrps6 Mrpl42 Mrps11 Mrpl52 Tert Mrpl39 Mrpl9 Mpg Mrpl23 Polq Chchd1 Twnk Mrpl22 Mrpl33 Mrps30 Mrps18c Mrpl42l1 Mrps12 Mrps34 Mrpl18 Mrpl45 Vdac2 Mrpl13
Mrpl21 Mrpl32 Mrps10 Mrpl27 Mrps7 Mrpl19 Mrpl51 Mrps17 Mrpl54 Mrpl57 Acacb Mrpl30 Mrps26 Mrpl38 Mrpl53 Mrpl40 Atad3a Cps1 Slc25a5 Hadha Mrpl37 Atp5f1b Mrpl17 Mrpl2 LOC120100611
Mrpl15 Mrpl3 Mrps21 Fastkd5 Mrpl43 Mrpl50 Mrpl11 Mrpl41 Mrpl24 Ssbp1 Mrpl58 Acadvl Mrps2 Mrpl16 Hadhb Mrps25 Mrps27

GO term: mitochondrial matrix
The gel-like material, with considerable fine structure, that lies in the matrix space, or lumen, of a mitochondrion. It contains the enzymes of the tricarboxylic acid cycle and, in some organisms, the enzymes concerned with fatty acid oxidation.
Identifier: GO:0005759
Synonyms: mitochondrial lumen
Parent terms: is a intracellular organelle lumen; part of mitochondrion
Child terms with annotated genes: PAM complex, Tim23 associated import motor (4); gamma DNA polymerase complex (2); mitochondrial ribosome (78); mitochondrial endopeptidase Clp complex (1); mitochondrial fatty acid beta-oxidation multienzyme complex (3); mitochondrial processing peptidase complex (3); mitochondrial nucleoid (48)
